Compound: pentamidine
Species: Homo sapiens
Database: DrugCentral

Targets (30):
- SLC22A2 (solute carrier family 22 member 2): pIC50 5.92; transporter
- S100B (S100 calcium binding protein B): pKd 6; cytosolic other
- CHRM4 (cholinergic receptor muscarinic 4): pKi 6.658; gpcr
- HTR2A (5-hydroxytryptamine receptor 2A): pKi 6.33; gpcr
- CHRM5 (cholinergic receptor muscarinic 5): pKi 5.683; gpcr
- GRIN1 (glutamate ionotropic receptor NMDA type subunit 1): pIC50 6.14; ion channel
- PTP4A1 (protein tyrosine phosphatase 4A1): pIC50 6.52; enzyme
- KCNH2 (potassium voltage-gated channel subfamily H member 2): pKi 4.89; ion channel
- CHRM2 (cholinergic receptor muscarinic 2): pKi 6.295; gpcr
- SLC6A2 (solute carrier family 6 member 2): pKi 5.658; transporter
- PRSS1 (serine protease 1): pKi 5.64; enzyme
- PTP4A2 (protein tyrosine phosphatase 4A2): pIC50 6.52; enzyme
- AOC1 (amine oxidase copper containing 1): pKi 6.54; enzyme
- GRIN2A (glutamate ionotropic receptor NMDA type subunit 2A): pIC50 6.14; ion channel
- MAOA (monoamine oxidase A): pIC50 6.101; enzyme
- ADRA2A (adrenoceptor alpha 2A): pKi 6.287; gpcr
- ST14 (ST14 transmembrane serine protease matriptase): pKi 5.94; enzyme
- SLC47A1 (solute carrier family 47 member 1): pIC50 6.39; transporter
- HTR2C (5-hydroxytryptamine receptor 2C): pKi 5.765; gpcr
- ADRA1D (adrenoceptor alpha 1D): pKi 6.309; gpcr
- SLC22A3 (solute carrier family 22 member 3): pIC50 5.02; transporter
- F10 (coagulation factor X): pIC50 4.98; enzyme
- SLC22A1 (solute carrier family 22 member 1): pIC50 4.66; transporter
- PLG (plasminogen): pIC50 5.44; enzyme
- DRD3 (dopamine receptor D3): pKi 5.867; gpcr
- SLC6A3 (solute carrier family 6 member 3): pKi 5.6; transporter
- PRMT1 (protein arginine methyltransferase 1): pIC50 4.09; enzyme
- PTP4A3 (protein tyrosine phosphatase 4A3): pIC50 4.27; enzyme
- SLC47A2 (solute carrier family 47 member 2): pIC50 5.57; transporter
- SAT1 (spermidine/spermine N1-acetyltransferase 1): pKi 5.7; enzyme
